DG(18:4n3/0:0/18:4n3)
Homo sapiens, Harmonizome dataset HMDB Metabolites of Enzymes

Link: http://www.hmdb.ca/metabolites/HMDB56372
Set type: metabolite
Association: protein-metabolite associations by manual literature curation
Measurement: association by literature curation

Genes (108):
AWAT2, PRKCG, GAL3ST1, PNLIPRP3, PLCH1, PNLIPRP2, ARAF, AGK, PRKD1, CHPT1, VAV3, PNLIPRP1, DGKD, SLC27A1, PLPP1, RASGRP4, DGAT1, PITPNM1, RAPGEF2, PNPLA2, AKAP13, PNLIP, PLCD1, PCYT1A, CDS2,
PNPLA4, TRPC6, PLCE1, DGKE, ARHGAP45, DEF8, MOGAT1, DGKH, UNC13C, SGMS2, PLEKHM1, DGKB, TRPC3, ARHGEF28, PLCD3, PNPLA3, RASGRP2, DGAT2, CDC42BPA, PLCG1, DAGLA, TRPC7, PLCG2, ARHGEF2, PRKCZ,
GMIP, CDIPT, PLCD4, DGKA, PLCB1, CDC42BPG, AWAT1, MYO9B, CDS1, LIPF, PRKCQ, DGKQ, UNC13A, PLPP2, PLCB3, PLCB2, DGKG, LPL, PRKCE, PRKCD, LIPC, SGMS1, RASGRP1, PLEKHM3, KSR2,
KSR1, VAV2, STAC3, DGKI, LIPE, DAGLB, PRKD2, PRKD3, RAF1, PLCH2, MOGAT2, MOGAT3, PGS1, LIPG, PLCZ1, PRKCI, PRKCH, DGAT2L6, UNC13B, PRKCA, TNS2, CDC42BPB, DGKK, ARHGAP29, CEL,
CIT, ROCK1, PLCB4, ROCK2, PRKCB, PLPP3, BRAF, RASSF1
